Organism: Homo sapiens
Source: singleCellBase
Tissue: Vascularized and functional brain organoid

Markers, PMID 32401820 (1):
AIF1

Cell type: Microglia cells, Vascularized and functional brain organoid
Papers: Vascularized Human cortical organoids (vOrganoids) model cortical development in vivo
